Organism: Homo sapiens
Source: Harmonizome
Protein domains predicted for gene products based on sequence similarity to known domain signatures

AOAH, IAH1, PLB1 (GDSL lipase/esterase)
GALC (Glycoside hydrolase, family 59)
SLC23A1 (Solute carrier family 23 member 1)
SORBS1 (c-Cbl associated protein)
WNT9B (Wnt-9b protein)
NCOA2 (Nuclear receptor coactivator 2)
IMMP1L, IMMP2L (Peptidase S26A, signal peptidase I)
CTNS (Lysosomal cystine transporter)
GPS2 (G protein pathway suppressor 2)
TAF7, TAF7L (TAFII55 protein, conserved region)
HIBADH (Hydroxy monocarboxylic acid anion dehydrogenase, HIBADH-type)
GK, GK2, GK5 (Carbohydrate kinase, FGGY, conserved site)
RILP, RILPL1, RILPL2 (Rab interacting lysosomal protein)
SLC17A1 (Na-dependent inorganic phosphate cotransporter)
NUP54 (Nucleoporin Nup54/Nup57/Nup44)
TRAF1 (TNF receptor-associated factor 1)
COQ4 (Ubiquinone biosynthesis protein Coq4, eukaryotes)
HMBS (Porphobilinogen deaminase, dipyrromethane cofactor binding site)
OPRM1 (Mu opioid receptor)
GNPDA1, GNPDA2 (Glucosamine-6-phosphate isomerase)
ASAP3 (Arf GTPase activating protein, ASAP3)
USP10 (Ubiquitin carboxyl-terminal hydrolase 10)
MGAT4A, MGAT4B, MGAT4C, MGAT4D (Glycosyl transferase family 54)
ACE, ACE2, CLTRN (Peptidase M2, peptidyl-dipeptidase A)
WNT11 (Wnt-11 protein)
OTUB2 (Ubiquitin thioesterase OTUB2)
DNPH1 (Nucleoside 2-deoxyribosyltransferase)
BAK1 (Apoptosis regulator BAK)
CYFIP1, CYFIP2 (Cytoplasmic FMR1-interacting)
SCRG1 (Scrapie-responsive protein 1)

Collection: InterPro Predicted Protein Domain Annotations
